Gene list: GOBP_REGULATION_OF_SODIUM_ION_TRANSPORT
Species: Homo sapiens
Database: MSigDB 2026.2.Hs, GO biological process
Description: regulation of sodium ion transport
Exact source: GO:0002028

Members (67):
- FGF12 (fibroblast growth factor 12)
- DRD2 (dopamine receptor D2)
- NKAIN1 (sodium/potassium transporting ATPase interacting 1)
- SLMAP (sarcolemma associated protein)
- AHCYL1 (adenosylhomocysteinase like 1)
- PER1 (period circadian regulator 1)
- STK39 (serine/threonine kinase 39)
- GPD1L (glycerol-3-phosphate dehydrogenase 1 like)
- PRKCE (protein kinase C epsilon)
- SCN3B (sodium voltage-gated channel beta subunit 3)
- PKP2 (plakophilin 2)
- SCN1B (sodium voltage-gated channel beta subunit 1)
- FXYD3 (FXYD domain containing ion transport regulator 3)
- CAV3 (caveolin 3)
- FXYD7 (FXYD domain containing ion transport regulator 7)
- ACTN4 (actinin alpha 4)
- OSR1 (odd-skipped related transcription factor 1)
- ANK3 (ankyrin 3)
- MIR192 (microRNA 192)
- ATP1B2 (ATPase Na+/K+ transporting subunit beta 2)
- COMMD1 (copper metabolism domain containing 1)
- FXYD5 (FXYD domain containing ion transport regulator 5)
- WNK2 (WNK lysine deficient protein kinase 2)
- BPIFA1 (BPI fold containing family A member 1)
- WNK4 (WNK lysine deficient protein kinase 4)
- SCN2B (sodium voltage-gated channel beta subunit 2)
- P2RX4 (purinergic receptor P2X 4)
- FXYD4 (FXYD domain containing ion transport regulator 4)
- MIR448 (microRNA 448)
- CAMK2D (calcium/calmodulin dependent protein kinase II delta)
- WNK3 (WNK lysine deficient protein kinase 3)
- PCSK9 (proprotein convertase subtilisin/kexin type 9)
- DLG1 (discs large MAGUK scaffold protein 1)
- ATP1A1 (ATPase Na+/K+ transporting subunit alpha 1)
- CNKSR3 (CNKSR family member 3)
- FXYD1 (FXYD domain containing ion transport regulator 1)
- NEDD4 (NEDD4 E3 ubiquitin protein ligase)
- AGT (angiotensinogen)
- ATP2B4 (ATPase plasma membrane Ca2+ transporting 4)
- SPTBN4 (spectrin beta, non-erythrocytic 4)
- NEDD4L (NEDD4 like E3 ubiquitin protein ligase)
- NKAIN4 (sodium/potassium transporting ATPase interacting 4)
- FGF13 (fibroblast growth factor 13)
- ATP1B1 (ATPase Na+/K+ transporting subunit beta 1)
- RANGRF (RAN guanine nucleotide release factor)
- YWHAH (tyrosine 3-monooxygenase/tryptophan 5-monooxygenase activation protein eta)
- TESC (tescalcin)
- NKAIN2 (sodium/potassium transporting ATPase interacting 2)
- ATP1B3 (ATPase Na+/K+ transporting subunit beta 3)
- SIK1 (salt inducible kinase 1)
- PRSS8 (serine protease 8)
- PTPN3 (protein tyrosine phosphatase non-receptor type 3)
- SCN5A (sodium voltage-gated channel alpha subunit 5)
- P2RX7 (purinergic receptor P2X 7)
- SNTA1 (syntrophin alpha 1)
- UTRN (utrophin)
- SCN4B (sodium voltage-gated channel beta subunit 4)
- NOS1 (nitric oxide synthase 1)
- CHP1 (calcineurin like EF-hand protein 1)
- DMD (dystrophin)
- NKAIN3 (sodium/potassium transporting ATPase interacting 3)
- FXYD6 (FXYD domain containing ion transport regulator 6)
- FXYD6P3 (FXYD domain containing ion transport regulator 6 pseudogene 3)
- MIR24-1 (microRNA 24-1)
- WNK1 (WNK lysine deficient protein kinase 1)
- NKX2-5 (NK2 homeobox 5)
- FXYD2 (FXYD domain containing ion transport regulator 2)
